# MUC1

Organism: Homo sapiens
Source: Enrichr library BioPlex 2017
Set type: proteins that physically interact with the named protein or belong to its complex
Resource: http://bioplex.hms.harvard.edu/

Genes (13):
ACTA2 ACTBL2 ATP11C ATP6V0A1 ATP6V0A2 MYADM TMEM59L TMEM63B TMEM67 TNFSF9 VAMP2 VMA12 VMA22
